Organism: Homo sapiens
Source: Harmonizome dataset PFOCR Pathway Figure Associations 2023
Set type: pathway

Genes (9):
CBL, CD3D, CRKL, GRB2, IL2, SHC1, SRC, WAS, ZAP70

Set: PMC2754444__F5
T-Cell Activation Pathways Generated by HIV-Modulated Proteins (Pathway Figure Optical Character Recognition, )
Study: PMC2754444
Link: https://pfocr.wikipathways.org/figures/PMC2754444__F5.html
